combined pituitary hormone deficiency 3
Caenorhabditis elegans, Alliance of Genome Resources disease annotations

A combined pituitary hormone deficiency that has material basis in homozygous mutation in the LHX3 gene on chromosome 9q34.

Identifier: DOID:0061021
Synonyms: COMBINED PITUITARY HORMONE DEFICIENCY TYPE 3; combined pituitary hormone deficiency with rigid cervical spine; CPHD3; NON-ACQUIRED COMBINED PITUITARY HORMONE DEFICIENCY; Non-acquired combined pituitary hormone deficiency-deafness-rigid cervical spine syndrome; NON-ACQUIRED COMBINED PITUITARY HORMONE DEFICIENCY WITH SPINE ABNORMALITIES
Parent terms: is a autosomal recessive disease; is a sensorineural hearing loss; is a combined pituitary hormone deficiency
Evidence codes: IEA electronic annotation

Associated genes (1):
- ceh-14 (LIM/homeobox protein ceh-14): implicated via orthology, IEA based on LHX3 (Hsa)
